# astrocyte differentiation

Organism: Danio rerio
Source: Gene Ontology annotations
Aspect: biological process
Evidence codes: IMP mutant phenotype

The process in which a relatively unspecialized cell acquires the specialized features of an astrocyte. An astrocyte is the most abundant type of glial cell. Astrocytes provide support for neurons and regulate the environment in which they function.

Genes annotated directly (1):
- sox9a (SRY-box transcription factor 9a): acts upstream of or within, IMP PMID:20023158

Further genes annotated to more specific terms (2):
- cntf (ciliary neurotrophic factor)
- sash1a (SAM and SH3 domain containing 1a)

Identifier: GO:0048708
Parent terms: is a glial cell differentiation; part of central nervous system development
Child terms with annotated genes: astrocyte development (2)
